Organism: Homo sapiens
Source: Rat Genome Database disease ontology annotations
Further genes annotated only to more specific terms: 411
Evidence codes: ISO sequence orthology

Genes annotated directly (1):
- ENO2 (enolase 2): ISO PMID:17537454

Disease: Nerve Tissue Neoplasms
Neoplasms composed of nerve tissue. This concept does not refer to neoplasms located in the nervous system or its component nerves.
Identifier: DOID:9002573
Synonyms: Nerve Tissue Neoplasm; Nervous Tissue Neoplasm; Nervous Tissue Neoplasms
Parent terms: is a Neoplasms by Histologic Type
Child terms with annotated genes: neuroectodermal tumor (344); meningioma (45); Nerve Sheath Neoplasms (57)
